Organism: Homo sapiens
Source: MSigDB 2026.2.Hs, Human Phenotype Ontology

Members (613):
ABCC6, ABCC9, ABL1, ACD, ACP5, ACTA2, ACTN1, ACVRL1, ADA2, ADAM17, ADAMTS2, ADAMTSL2, ADAR, ADGRE2, AEBP1, AGA, AGXT, AIP, AKT1, AKT3, ALDH18A1, ALDH3A2, ALOX12B, ALOXE3, ALPK1,
AMOTL1, ANAPC1, ANGPT1, ANKRD26, ANO1, ANO6, ANTXR1, ANTXR2, AP1S1, APOA1, APOLD1, AQP5, ARHGAP31, ARID1B, ARL6IP6, ARMC5, ARPC1B, ARPC4, ARVCF, ARX, ASXL1, ATM, ATP2C1, ATP6V0A2, ATP6V1A,
ATP6V1E1, ATP7A, ATP7B, ATR, ATRX, B3GALT6, BANF1, BCOR, BGN, BLM, BLOC1S3, BLOC1S5, BMP2, BMPR2, BMS1, BRAF, BRD4, BTNL2, C1QB, C1R, C1S, C2, C4A, CALR, CARMIL2,
CASP10, CAST, CASZ1, CAV1, CBL, CBLB, CBS, CCM2, CCN2, CCR6, CD109, CD28, CD40LG, CD81, CDH23, CDKN1B, CFH, CFHR1, CFHR3, CHST14, CIB1, CILK1, CLCN7, CLEC7A, COG4,
COG8, COL1A1, COL1A2, COL3A1, COL5A1, COL5A2, COL7A1, COMT, COX7B, CPN1, CREB3L1, CSTA, CTC1, CTLA4, CTNNB1, CTSA, CTSB, CYLD, DBR1, DCLRE1B, DCLRE1C, DDB2, DDR2, DDX11, DHCR7,
DIAPH1, DKC1, DLL4, DNAJC30, DNASE1, DNASE1L3, DNM1L, DOCK6, DPM1, DPP9, DSE, DSG4, DSP, DST, DTNBP1, EFEMP1, EFEMP2, ELMO2, ELN, ELOVL4, EMILIN1, ENG, ENPP1, EOGT, EPHB2,
EPHB4, ERCC2, ERCC3, ERCC4, ERCC5, ERCC6, ETHE1, ETV6, F10, F12, F13A1, F13B, F2, F5, F7, F8, F9, FANCA, FANCC, FANCD2, FANCE, FAS, FASLG, FBN1, FCGR2A,
FCGR2B, FCGR2C, FECH, FEM1B, FERMT1, FERMT3, FGA, FGB, FGG, FIP1L1, FKBP14, FLNA, FLT4, FOSL2, FOXE3, FOXP3, FRG1, FTO, FUCA1, FYB1, FZD4, G6PC3, GABRD, GATA1, GATA2,
GBA1, GCGR, GDF2, GFI1B, GGCX, GIMAP5, GJA1, GJA5, GJA8, GJB3, GJB4, GLA, GLB1, GLUL, GNA11, GNA14, GNAQ, GNAS, GNB2, GNE, GNPTAB, GP1BA, GP1BB, GP6, GP9,
GPR35, GSN, GTF2H4, GUCY1A1, GUK1, H4C3, HBA1, HBA2, HCCS, HCK, HDAC8, HEATR3, HEY2, HFE, HIRA, HLA-B, HLA-DPA1, HLA-DPB1, HLA-DQB1, HLA-DRB1, HOXA11, HPGD, HPS1, HPS3, HPS4,
HPS5, HPS6, HS3ST6, HSPG2, IARS2, IFIH1, IFNG, IKBKG, IKZF1, IL12A, IL12RB1, IL17F, IL17RA, IL17RC, IL36RN, IL7, IPO8, IRF2BP2, IRF4, IRF5, ITGA2, ITGA2B, ITGA3, ITGB3, ITGB4,
ITPR3, JAK2, JMJD1C, KCNAB2, KCNQ2, KDM1A, KDM6B, KDSR, KIAA0319L, KIT, KLK11, KNG1, KRAS, KRIT1, KRT1, KRT10, KRT14, KRT2, KRT5, KRT83, LARP7, LBR, LCP2, LEMD2, LIG1,
LIG4, LIPN, LMAN1, LMNA, LMX1B, LORICRIN, LOX, LRP1, LRP5, LRRC8C, LSM11, LUZP1, LYN, LYST, LYZ, LZTR1, MANBA, MAP2K1, MAPK1, MASP1, MAT2A, MAU2, MBTPS2, MCFD2, MED16,
MEFV, MFAP5, MMEL1, MMP23B, MPL, MRAS, MRE11, MST1, MT-ATP6, MT-CO1, MT-CO2, MT-CO3, MT-CYB, MT-ND1, MT-ND2, MT-ND4, MT-ND4L, MT-ND5, MT-ND6, MT-TF, MT-TH, MT-TL1, MT-TQ, MT-TS1, MT-TS2,
MT-TW, MTAP, MVK, MYD88, MYH11, MYH9, MYLK, MYOF, NABP1, NAGA, NAXD, NBEAL2, NBN, NDP, NDUFB11, NDUFS2, NEU1, NF1, NFIA, NFIX, NHP2, NIPBL, NLRC4, NLRP12, NLRP3,
NOD2, NOP10, NOS3, NOTCH1, NOTCH3, NPM1, NR3C1, NRAS, NSDHL, NTRK1, NUMA1, OCLN, ODC1, ORAI1, OSBPL2, OSTM1, OTULIN, P2RY12, PAN2, PARN, PCNA, PDCD10, PDE11A, PDGFB, PDGFRB,
PDPN, PDSS1, PEPD, PERP, PEX6, PGAP2, PGAP3, PGM3, PIGL, PIGO, PIGV, PIGW, PIGY, PIK3CA, PIK3R1, PLAU, PLCG1, PLCG2, PLD4, PLEC, PLG, PLOD1, PLOD3, PML, PNKP,
POLA1, POLD1, POLE, POLH, POLR3A, PORCN, POU2AF1, PPARG, PPP1R15B, PPP2R5C, PRDM16, PRDM5, PRF1, PRKACA, PRKACG, PRKAR1A, PRKCZ, PRKG1, PROC, PROS1, PRTN3, PSMB8, PSMG2, PTBP1, PTDSS1,
PTEN, PTPN11, PTPN22, PTPRJ, PYCR1, RAB27A, RAC2, RAD21, RAF1, RAG1, RAG2, RARA, RASA1, RASA2, RASGRP2, RBPJ, RECQL, RECQL4, RERE, RHOH, RIN2, RIT1, RNASEH2A, RNASEH2B, RNASEH2C,
RNF113A, RNF168, RNF213, RNU5B-1, RNU7-1, RPS6KA3, RRAS, RRAS2, RREB1, RTEL1, RUNX1, SAMD9, SAMHD1, SASH1, SAT1, SBDS, SCARB2, SCN10A, SCN11A, SCN9A, SDHB, SDHC, SDHD, SEC24C, SEMA4D,
SERPINE1, SERPINF2, SERPING1, SETD2, SETX, SF3B4, SH2B3, SIK3, SKI, SLC25A24, SLC27A4, SLC29A3, SLC2A10, SLC35A1, SLC37A4, SLC39A13, SLC39A4, SLC51A, SLFN14, SLURP1, SMAD2, SMAD3, SMAD4, SMC1A, SMC3,
SNX10, SOS1, SOS2, SOX18, SPEN, SPIB, SPINK5, SPRED2, SREBF1, SRSF2, STAG1, STAT3, STAT5B, STIM1, STING1, STN1, STX11, STXBP1, STXBP2, SULT2B1, SUPT16H, SYK, TALDO1, TBK1, TBL1XR1,
TBX1, TBXA2R, TCF4, TCIRG1, TERC, TERT, TET2, TFR2, TGFB2, TGFB3, TGFBR1, TGFBR2, TGM1, TGM5, THBS2, THSD4, TINF2, TMC6, TMC8, TNFRSF1A, TNFRSF1B, TNFSF11, TNFSF15, TNPO3, TNXB,
TOP2B, TP53, TPM4, TRAF3IP2, TREX1, TRPM4, TRPM7, TRPV3, TSPAN12, TTI1, TUBA8, TUBB1, TYMS, UBA2, UBAP2L, UBE4B, UFD1, UNC13D, USB1, USP18, USP48, USP8, UVSSA, VEGFC, VKORC1,
VPS53, VWF, WAS, WNT10A, WRAP53, WRN, XPA, XPC, XPNPEP2, ZBTB16, ZMPSTE24, ZNF408, ZNF469

Set: HP_VASCULAR_SKIN_ABNORMALITY
Vascular skin abnormality
Exact source: HP:0011276
